Organism: Mus musculus
Source: CellMarker 2.0
Tissue: Brain
Condition: normal

Marker genes (2):
- Dlx family: experiment (PMID 30886411)
- Lhx6 (LIM homeobox protein 6): experiment (PMID 30886411)

Cell type: Migrating interneuron, Brain
Papers: Scalable analysis of cell-type composition from single-cell transcriptomics using deep recurrent learning. Nature methods 2019 (PMID 30886411)
